GO term: prenol kinase activity
Species: Escherichia coli K-12
Database: Gene Ontology annotations
Description: Catalysis of the reaction: prenol + nucleoside triphosphate = prenyl phosphate + nucleoside diphosphate activity.
Identifier: GO:0052673
Synonyms: prenol phosphotransferase activity; prenyl alcohol kinase activity; prenyl alcohol phosphotransferase activity
Parent terms: is a phosphotransferase activity, alcohol group as acceptor
Aspect: molecular function
Evidence codes: IDA direct assay

Genes annotated directly (1):
- thiM (hydroxyethylthiazole kinase): enables, IDA PMID:29551348
